# cornified

Organism: Homo sapiens
Source: Harmonizome dataset GeneRIF Biological Term Annotations
Set type: biological term
Association: gene-biological term associations from literature-supported statements describing functions of genes
Measurement: association by literature curation

Genes (10):
EVPL HRNR HSPB1 KRT10 LCE2B LCE3D MAP3K12 PPL SPRR3 TGM3
